LINC00379
Homo sapiens, Enrichr library lncHUB lncRNA Co-Expression

Set type: genes whose expression correlates most with the named gene across public RNA-seq samples
Resource: https://amp.pharm.mssm.edu/lnchub/

Genes (100):
- FXYD4 (FXYD domain containing ion transport regulator 4)
- TSPAN33 (tetraspanin 33)
- POU3F3 (POU class 3 homeobox 3)
- IGFBP7 (insulin like growth factor binding protein 7)
- HNF1B (HNF1 homeobox B)
- RANBP3L (RAN binding protein 3 like)
- PPP2R3A (protein phosphatase 2 regulatory subunit B''alpha)
- SLC9A3 (solute carrier family 9 member A3)
- SLC16A12 (solute carrier family 16 member 12)
- CRYL1 (crystallin lambda 1)
- AQP2 (aquaporin 2)
- SCIN (scinderin)
- PTH1R (parathyroid hormone 1 receptor)
- SMTNL2 (smoothelin like 2)
- WWC1 (WW and C2 domain containing 1)
- SCNN1G (sodium channel epithelial 1 subunit gamma)
- SLC22A2 (solute carrier family 22 member 2)
- CLCN5 (Cl-/H+ antiporter 5)
- CASR (calcium sensing receptor)
- PRKAB1 (protein kinase AMP-activated non-catalytic subunit beta 1)
- MPC1 (mitochondrial pyruvate carrier 1)
- CRYZ (crystallin zeta)
- SLC5A3 (solute carrier family 5 member 3)
- MTMR10 (myotubularin related protein 10)
- BICDL1 (BICD family like cargo adaptor 1)
- DNAJC11 (DnaJ heat shock protein family (Hsp40) member C11)
- PRKN (parkin RBR E3 ubiquitin protein ligase)
- CDH16 (cadherin 16)
- HSPA2 (heat shock protein family A (Hsp70) member 2)
- PREPL (prolyl endopeptidase like)
- USP2 (ubiquitin specific peptidase 2)
- CLCNKB (chloride voltage-gated channel Kb)
- ITM2B (integral membrane protein 2B)
- SLC12A1 (solute carrier family 12 member 1)
- WNT9B (Wnt family member 9B)
- HOXD8 (homeobox D8)
- SLC6A12 (solute carrier family 6 member 12)
- ATP1B1 (ATPase Na+/K+ transporting subunit beta 1)
- PTGER3 (prostaglandin E receptor 3)
- MFAP3L (microfibril associated protein 3 like)
- BICC1 (BicC family RNA binding protein 1)
- TMEM72 (transmembrane protein 72)
- FXYD2 (FXYD domain containing ion transport regulator 2)
- COBLL1 (cordon-bleu WH2 repeat protein like 1)
- CLDN10 (claudin 10)
- TMEM207 (transmembrane protein 207)
- ARHGAP24 (Rho GTPase activating protein 24)
- MIOX (myo-inositol oxygenase)
- MAL (mal, T cell differentiation protein (MAL blood group))
- UXS1 (UDP-glucuronate decarboxylase 1)
- HIBADH (3-hydroxyisobutyrate dehydrogenase)
- CLCNKA (chloride voltage-gated channel Ka)
- SUCLG1 (succinate-CoA ligase GDP/ADP-forming subunit alpha)
- ADGRF3 (adhesion G protein-coupled receptor F3)
- CYFIP2 (cytoplasmic FMR1 interacting protein 2)
- KCNJ16 (potassium inwardly rectifying channel subfamily J member 16)
- COL4A4 (collagen type IV alpha 4 chain)
- ABHD14A-ACY1 (ABHD14A-ACY1 readthrough)
- VEPH1 (ventricular zone expressed PH domain containing 1)
- DUSP9 (dual specificity phosphatase 9)
- BKGD (beta-keto-L-gulonate decarboxylase)
- ESRRB (estrogen related receptor beta)
- ESRRG (estrogen related receptor gamma)
- FECH (ferrochelatase)
- CGNL1 (cingulin like 1)
- KL (klotho)
- PLCL1 (phospholipase C like 1 (inactive))
- SLC3A1 (solute carrier family 3 member 1)
- UMOD (uromodulin)
- AIF1L (allograft inflammatory factor 1 like)
- PFKFB3 (6-phosphofructo-2-kinase/fructose-2,6-biphosphatase 3)
- CCDC198 (coiled-coil domain containing 198)
- DMAC2L (distal membrane arm assembly component 2 like)
- EMX1 (empty spiracles homeobox 1)
- CDKL1 (cyclin dependent kinase like 1)
- NTN4 (netrin 4)
- PKHD1 (PKHD1 ciliary IPT domain containing fibrocystin/polyductin)
- AVPR2 (arginine vasopressin receptor 2)
- PPP1R1A (protein phosphatase 1 regulatory inhibitor subunit 1A)
- FXYD6-FXYD2 (FXYD6-FXYD2 readthrough)
- HOGA1 (4-hydroxy-2-oxoglutarate aldolase 1)
- SIM1 (SIM bHLH transcription factor 1)
- CLDN19 (claudin 19)
- BDH2 (3-hydroxybutyrate dehydrogenase 2)
- PRKAA2 (protein kinase AMP-activated catalytic subunit alpha 2)
- CYS1 (cystin 1)
- EVC (EvC ciliary complex subunit 1)
- OVCH2 (ovochymase 2)
- ACADM (acyl-CoA dehydrogenase medium chain)
- PDZK1 (PDZ domain containing 1)
- KCNJ1 (potassium inwardly rectifying channel subfamily J member 1)
- PDE1A (phosphodiesterase 1A)
- PAQR5 (progestin and adipoQ receptor family member 5)
- EGF (epidermal growth factor)
- MRPS6 (mitochondrial ribosomal protein S6)
- PRR35 (proline rich 35)
- PKD2 (polycystin 2, transient receptor potential cation channel)
- SNX29 (sorting nexin 29)
- SLC60A1 (solute carrier family 60 member 1)
- ATP5F1A (ATP synthase F1 subunit alpha)
